Organism: Homo sapiens
Source: GenCC gene-disease validity submissions

Genes (1):
- PDSS2 (decaprenyl diphosphate synthase subunit 2): strong (autosomal recessive, Labcorp Genetics (formerly Invitae)) PMID:17186472 PMID:18437205; definitive (autosomal recessive, G2P) PMID:17186472; strong (autosomal recessive, PanelApp Australia) PMID:10972372 PMID:17186472

Disease: coenzyme Q10 deficiency, primary, 3
Identifier: MONDO:0013838
